Relations of Homo sapiens ATP6V1A in curated interaction databases, through Pathway Commons

ATP6V1A interacts with A2M (IntAct) [PMID 17174955]; AATK (IntAct/BioGRID) [PMID 35384245]; ABCE1 (BioGRID) [PMID 25659154]; ACADM (BioGRID) [PMID 26344197]; ACADSB (BioGRID) [PMID 35831314]; ACTB (IntAct/BioGRID) [PMID 17174955, 31536960]; AGR2 (BioGRID) [PMID 30575818]; AHCY (IntAct/BioGRID) [PMID 22939629, 28877994]; ALPP (IntAct) [PMID 17174955]; AMBRA1 (BioGRID) [PMID 30166453]; ANXA7 (IntAct/BioGRID) [PMID 21900206]; APOD (IntAct) [PMID 17174955]; APOE (BioGRID) [PMID 31536960]; AR (BioGRID) [PMID 32814769]; ARL8B (IntAct/BioGRID) [PMID 17174955, 35844135]; ARMC5 (BioGRID) [PMID 35687106]; ARMCX3 (BioGRID) [PMID 31536960]; ASAH1 (IntAct) [PMID 17174955]; ASPH (BioGRID) [PMID 31536960]; ATP1A1 (BioGRID) [PMID 26344197]; ATP1A2 (BioGRID) [PMID 26344197]; ATP1A3 (BioGRID) [PMID 26344197]; ATP2A2 (BioGRID) [PMID 31536960]; ATP4A (BioGRID) [PMID 17255364]; ATP5F1A (IntAct/BioGRID) [PMID 17174955, 22939629].
ATP6V1A interacts with ATP5F1B (IntAct/BioGRID) [PMID 17174955, 31536960]; ATP5F1C (BioGRID) [PMID 22939629, 26344197, 31536960]; ATP6AP1 (BioGRID) [PMID 35271311]; ATP6AP2 (IntAct/BioGRID) [PMID 26496610, 35271311]; ATP6V0A1 (IntAct/BioGRID) [PMID 21674799, 35271311]; ATP6V0D1 (IntAct/BioGRID) [PMID 17174955, 26344197, 35271311, 35831314]; ATP6V1B1 (IntAct/BioGRID) [PMID 21674799, 26186194, 28514442, 33961781]; ATP6V1B2 (IntAct/BioGRID) [PMID 17174955, 21674799, 26344197, 31536960, 33961781, 35271311 and 1 more]; ATP6V1C1 (IntAct/BioGRID) [PMID 21674799, 35271311]; ATP6V1C2 (IntAct/BioGRID) [PMID 26186194, 26496610, 28514442, 33961781]; ATP6V1D (IntAct/BioGRID) [PMID 21674799, 26344197, 33961781, 35271311]; ATP6V1E1 (IntAct/BioGRID) [PMID 21674799, 26344197, 35271311]; ATP6V1F (BioGRID) [PMID 22939629, 35271311]; ATP6V1G1 (IntAct/BioGRID) [PMID 21674799, 33961781, 35271311]; ATP6V1G2 (BioGRID) [PMID 33961781]; ATP6V1H (IntAct/BioGRID) [PMID 21674799, 26344197, 35271311]; AZU1 (IntAct) [PMID 17174955]; BANF1 (IntAct) [PMID 21674799]; BAP1 (BioGRID) [PMID 35446349]; BCKDHB (BioGRID) [PMID 31536960]; BICD2 (BioGRID) [PMID 28718761]; BIRC3 (BioGRID) [PMID 30948266]; BRD4 (BioGRID) [PMID 32416067]; BTBD8 (BioGRID) [PMID 29262337]; C9orf78 (BioGRID) [PMID 35241646].
ATP6V1A interacts with CANX (BioGRID) [PMID 31536960]; CAPN1 (BioGRID) [PMID 26344197]; CAPN6 (IntAct) [PMID 17174955]; CAVIN1 (BioGRID) [PMID 31536960]; CBL (BioGRID) [PMID 36470425]; CCNF (BioGRID) [PMID 33729478]; CD63 (IntAct) [PMID 21674799]; CD9 (IntAct) [PMID 21674799]; CDC42 (BioGRID) [PMID 31478661]; CDKN1A (IntAct/BioGRID) [PMID 21900206]; CFTR (IntAct) [PMID 29924966, 36012204]; CHMP1A (IntAct) [PMID 21674799]; CHMP1B (IntAct) [PMID 21674799]; CHMP2B (IntAct) [PMID 21674799]; CHMP3 (IntAct) [PMID 21674799]; CHMP4B (IntAct/BioGRID) [PMID 21674799, 26496610]; CHMP5 (IntAct) [PMID 21674799]; CIAPIN1 (BioGRID) [PMID 26344197]; CKMT1A (IntAct) [PMID 17174955]; CKMT1B (IntAct) [PMID 17174955]; COA3 (BioGRID) [PMID 31536960]; COG2 (BioGRID) [PMID 26344197]; COG8 (BioGRID) [PMID 26344197]; COMT (BioGRID) [PMID 31536960]; CORO1C (BioGRID) [PMID 31536960].
ATP6V1A interacts with COX4I1 (BioGRID) [PMID 26344197]; COX7A2 (BioGRID) [PMID 31536960]; CSE1L (BioGRID) [PMID 22939629, 26344197]; CSNK1A1 (BioGRID) [PMID 27684187]; CTSD (IntAct) [PMID 21674799]; CTSG (IntAct) [PMID 17174955]; CTTN (IntAct) [PMID 28877994]; CUL3 (IntAct/BioGRID) [PMID 21145461, 35563538]; CUL7 (BioGRID) [PMID 24711643]; CYC1 (BioGRID) [PMID 31536960]; CYP11A1 (IntAct) [PMID 17174955]; CYP19A1 (IntAct) [PMID 17174955]; DARS1 (BioGRID) [PMID 22939629]; DBN1 (IntAct/BioGRID) [PMID 26496610]; DDOST (IntAct/BioGRID) [PMID 17174955, 26344197]; DDX28 (BioGRID) [PMID 22939629]; DLST (IntAct) [PMID 17174955]; DNAJC13 (IntAct/BioGRID) [PMID 21674799, 26344197]; DNAJC3 (BioGRID) [PMID 35831314]; DNAJC5 (IntAct) [PMID 21674799]; DYNC1LI1 (BioGRID) [PMID 28718761]; EEA1 (BioGRID) [PMID 35831314]; EEF1E1 (BioGRID) [PMID 26344197]; EEF2 (BioGRID) [PMID 31536960]; EGLN3 (BioGRID) [PMID 26972000].
ATP6V1A interacts with EIF3F (BioGRID) [PMID 22939629]; EIF4A1 (BioGRID) [PMID 22939629]; EIF4A3 (BioGRID) [PMID 26344197]; ELAVL1 (BioGRID) [PMID 19322201]; EMC4 (BioGRID) [PMID 31536960]; ESR2 (BioGRID) [PMID 29509190]; EZH2 (BioGRID) [PMID 36517590]; FAF1 (BioGRID) [PMID 28443643]; FASTKD2 (BioGRID) [PMID 35831314]; FBXO6 (BioGRID) [PMID 22268729]; FGFR1 (IntAct/BioGRID) [PMID 35384245]; FLOT1 (IntAct) [PMID 21674799]; FLOT2 (IntAct) [PMID 21674799]; FTH1 (IntAct) [PMID 21674799]; GAPDH (IntAct) [PMID 17174955]; GBA1 (IntAct) [PMID 17174955, 21674799]; GGH (IntAct) [PMID 21674799]; GLB1 (IntAct) [PMID 17174955]; GNB1 (IntAct) [PMID 21674799]; GOLT1B (IntAct/BioGRID) [PMID 26496610]; GUSB (IntAct) [PMID 17174955]; HADHB (BioGRID) [PMID 31536960]; HDAC2 (BioGRID) [PMID 30737378]; HK1 (BioGRID) [PMID 31536960]; HLA-B (IntAct) [PMID 17353931].
ATP6V1A interacts with HMGCS1 (BioGRID) [PMID 35831314]; HMOX2 (BioGRID) [PMID 31536960]; HNRNPL (BioGRID) [PMID 28611215]; HSPA5 (IntAct) [PMID 17174955]; HSPD1 (IntAct/BioGRID) [PMID 17174955, 22863883]; IFITM1 (BioGRID) [PMID 34709727]; IFITM3 (BioGRID) [PMID 34709727]; IRGQ (BioGRID) [PMID 35831314]; IST1 (IntAct) [PMID 21674799]; JUN (IntAct) [PMID 25609649]; KARS1 (BioGRID) [PMID 35831314]; KCTD10 (BioGRID) [PMID 31280863]; LAMP1 (IntAct) [PMID 21674799]; LAMP2 (IntAct) [PMID 21674799]; LAMTOR1 (IntAct/BioGRID) [PMID 21674799, 36476874]; LAMTOR2 (BioGRID) [PMID 31536960, 35831314]; LAMTOR3 (BioGRID) [PMID 35831314]; LARS1 (BioGRID) [PMID 27684187]; LGALS9 (BioGRID) [PMID 31995728]; LMBR1L (BioGRID) [PMID 31073040]; LONP1 (BioGRID) [PMID 31536960]; LOX (BioGRID) [PMID 31536960]; LRPPRC (BioGRID) [PMID 31536960]; LRRC59 (BioGRID) [PMID 31536960]; LRRK2 (IntAct) [PMID 31046837].
ATP6V1A interacts with MAOA (IntAct) [PMID 17174955]; MAPT (IntAct) [PMID 35063084]; MARCKSL1 (BioGRID) [PMID 22939629]; MATCAP2 (IntAct/BioGRID) [PMID 30021884]; MCMBP (BioGRID) [PMID 26344197]; MITD1 (IntAct) [PMID 21674799]; MOB3C (BioGRID) [PMID 37536630]; MPO (IntAct) [PMID 17174955]; MSLN (BioGRID) [PMID 22939629]; MTAP (BioGRID) [PMID 22863883]; MTCH2 (BioGRID) [PMID 31536960]; MTPN (BioGRID) [PMID 22863883]; MYCN (BioGRID) [PMID 35013218]; MYL12A (BioGRID) [PMID 31536960]; MYO1B (IntAct) [PMID 21674799]; MYO1D (IntAct) [PMID 21674799]; MYO3B (IntAct) [PMID 21674799]; MYOF (IntAct) [PMID 21674799]; NAA40 (BioGRID) [PMID 33916271]; NAPA (IntAct) [PMID 28877994]; NAPG (IntAct) [PMID 28877994]; NBR1 (BioGRID) [PMID 33545068]; NCSTN (IntAct) [PMID 21674799]; NDUFA9 (BioGRID) [PMID 31536960]; NDUFB5 (BioGRID) [PMID 31536960].
ATP6V1A interacts with NDUFS1 (BioGRID) [PMID 31536960]; NDUFS2 (BioGRID) [PMID 31536960]; NDUFS3 (BioGRID) [PMID 31536960]; NDUFS7 (BioGRID) [PMID 31536960]; NDUFS8 (BioGRID) [PMID 31536960]; NDUFV1 (BioGRID) [PMID 31536960]; NNT (BioGRID) [PMID 31536960]; NPC1 (BioGRID) [PMID 33144569]; NR2C2 (BioGRID) [PMID 30463901]; NTRK1 (BioGRID) [PMID 25921289]; NUPR1 (BioGRID) [PMID 32780723]; OGDH (BioGRID) [PMID 31536960]; OTUB1 (IntAct) [PMID 26752685]; P4HA1 (BioGRID) [PMID 31536960]; PCCB (BioGRID) [PMID 31536960]; PDCD10 (BioGRID) [PMID 26344197]; PDE12 (BioGRID) [PMID 35831314]; PDHA1 (BioGRID) [PMID 31536960]; PDHB (BioGRID) [PMID 31536960]; PDIA3 (BioGRID) [PMID 22863883]; PDLIM7 (IntAct/BioGRID) [PMID 26496610]; PHB1 (BioGRID) [PMID 31536960]; PHB2 (BioGRID) [PMID 31536960]; PHGDH (IntAct) [PMID 28877994]; PIH1D1 (BioGRID) [PMID 28515276].
ATP6V1A interacts with PINK1 (BioGRID) [PMID 31300519]; PKP4 (IntAct) [PMID 21674799]; PLBD1 (IntAct) [PMID 21674799]; PLEKHA4 (BioGRID) [PMID 31091453]; PLEKHA7 (IntAct) [PMID 28877994]; PON2 (BioGRID) [PMID 31536960]; POR (BioGRID) [PMID 31536960]; PRDX2 (BioGRID) [PMID 22939629]; PRDX6 (BioGRID) [PMID 22939629]; PRKAA1 (BioGRID) [PMID 35831314]; PRKAB1 (BioGRID) [PMID 35831314]; PRKAG1 (BioGRID) [PMID 35831314]; PRKD1 (IntAct/BioGRID) [PMID 31980649]; PRKN (BioGRID) [PMID 35256949, 35509820]; PRNP (IntAct/BioGRID) [PMID 29791485]; PRTN3 (IntAct) [PMID 17174955]; PTGR1 (BioGRID) [PMID 22939629]; PTP4A2 (BioGRID) [PMID 36300783]; RAB1A (BioGRID) [PMID 22863883]; RAB22A (IntAct) [PMID 21674799]; RAB2A (BioGRID) [PMID 26344197]; RAB35 (IntAct) [PMID 21674799]; RAB5C (IntAct/BioGRID) [PMID 26496610]; RAB5IF (BioGRID) [PMID 31536960]; RAB7A (BioGRID) [PMID 29360040, 35271311].
ATP6V1A interacts with RAB9A (IntAct/BioGRID) [PMID 29568061]; RAF1 (BioGRID) [PMID 36244648]; RALB (IntAct) [PMID 21674799]; RBBP4 (BioGRID) [PMID 22863883]; RHOU (BioGRID) [PMID 31871319]; RIGI (BioGRID) [PMID 32513696]; RMDN3 (BioGRID) [PMID 22939629]; RPA2 (BioGRID) [PMID 22939629]; RPN1 (IntAct/BioGRID) [PMID 26344197, 28877994]; RPRD1B (IntAct) [PMID 28877994]; RPSA (IntAct) [PMID 28877994]; RRAGA (IntAct) [PMID 25561175]; RRAGC (IntAct) [PMID 25561175]; RRAS (IntAct) [PMID 21674799]; RRBP1 (IntAct) [PMID 28877994]; RSPRY1 (IntAct) [PMID 28877994]; S100A11 (IntAct) [PMID 21674799]; SAFB (IntAct) [PMID 28877994]; SCARB2 (IntAct) [PMID 17174955, 21674799]; SDC4 (IntAct) [PMID 28877994]; SEC13 (IntAct) [PMID 28877994]; SEC23A (IntAct) [PMID 28877994]; SEC23B (IntAct) [PMID 28877994]; SEC24C (IntAct) [PMID 28877994]; SEH1L (IntAct) [PMID 28877994].
ATP6V1A interacts with SEMA7A (IntAct) [PMID 28877994]; SEPHS1 (IntAct) [PMID 28877994]; SEPTIN2 (IntAct) [PMID 28877994]; SEPTIN7 (IntAct/BioGRID) [PMID 28877994, 35831314]; SEPTIN9 (BioGRID) [PMID 35831314]; SERPINA3 (IntAct) [PMID 21674799]; SERPINH1 (IntAct) [PMID 28877994]; SET (IntAct) [PMID 28877994]; SETD1A (IntAct) [PMID 28877994]; SF1 (IntAct) [PMID 28877994]; SFPQ (IntAct) [PMID 28877994]; SGF29 (IntAct) [PMID 28877994]; SGTA (IntAct) [PMID 28877994]; SH3GL1 (IntAct) [PMID 28877994]; SH3KBP1 (IntAct) [PMID 28877994]; SHKBP1 (IntAct) [PMID 28877994]; SHMT2 (BioGRID) [PMID 26344197]; SIPA1L3 (IntAct) [PMID 28877994]; SLBP (IntAct) [PMID 28877994]; SLC16A11 (IntAct) [PMID 28666119]; SLC25A13 (BioGRID) [PMID 31536960]; SLC25A5 (IntAct) [PMID 17174955]; SLC25A6 (IntAct) [PMID 17174955]; SLC35F6 (IntAct) [PMID 21674799]; SLC38A7 (BioGRID) [PMID 35561222].
ATP6V1A interacts with SMN1 (IntAct/BioGRID) [PMID 21900206, 28877994]; SMN2 (IntAct/BioGRID) [PMID 21900206, 28877994]; SMTN (IntAct) [PMID 28877994]; SNRNP70 (IntAct) [PMID 28877994]; SNW1 (IntAct) [PMID 28877994]; SNX9 (IntAct) [PMID 28877994]; SOD1 (IntAct/BioGRID) [PMID 29128334]; SORBS1 (IntAct) [PMID 28877994]; SORBS2 (IntAct) [PMID 28877994]; SOX2 (BioGRID) [PMID 34732716]; SPINT1 (IntAct) [PMID 28877994]; SPRTN (BioGRID) [PMID 33567341]; SPTAN1 (IntAct) [PMID 28877994]; SPTBN1 (IntAct) [PMID 28877994]; SQSTM1 (IntAct) [PMID 28877994]; SRC (IntAct) [PMID 28877994]; SRRM2 (IntAct) [PMID 28877994]; SRRT (IntAct) [PMID 28877994]; SSR1 (IntAct) [PMID 28877994]; STAU1 (BioGRID) [PMID 30948266]; STIP1 (BioGRID) [PMID 33239621]; STOM (IntAct/BioGRID) [PMID 21674799, 26344197]; STOML2 (IntAct) [PMID 28877994]; STON2 (IntAct) [PMID 28877994]; STS (IntAct) [PMID 17174955].
ATP6V1A interacts with STX12 (BioGRID) [PMID 35271311]; STX8 (IntAct) [PMID 21674799]; SUCLG2 (BioGRID) [PMID 26344197]; SULT1C3 (BioGRID) [PMID 26344197]; TACSTD2 (IntAct) [PMID 21674799]; TFRC (IntAct/BioGRID) [PMID 21674799, 31536960]; TGFBR2 (BioGRID) [PMID 28443643]; TGOLN2 (IntAct/BioGRID) [PMID 29568061]; TIPARP (BioGRID) [PMID 35439318]; TIPRL (BioGRID) [PMID 22939629, 26344197]; TK1 (IntAct/BioGRID) [PMID 21900206]; TLDC2 (BioGRID) [PMID 33961781]; TM9SF1 (IntAct) [PMID 21674799]; TMEM192 (IntAct) [PMID 21674799]; TMEM63B (IntAct/BioGRID) [PMID 26496610]; TMOD3 (IntAct) [PMID 21674799]; TOMM5 (BioGRID) [PMID 31536960]; TPP1 (IntAct/BioGRID) [PMID 17174955, 31536960]; TRIM67 (BioGRID) [PMID 36215168]; TUFM (HPRD) [PMID 11741979]; TXNDC17 (BioGRID) [PMID 22939629]; TXNDC5 (BioGRID) [PMID 22939629]; TXNL1 (BioGRID) [PMID 22939629]; UBC (IntAct) [PMID 26496610]; UBE2S (BioGRID) [PMID 22939629].
ATP6V1A interacts with UBR1 (BioGRID) [PMID 22939629]; UBXN1 (BioGRID) [PMID 22939629]; UNC45A (BioGRID) [PMID 26344197]; UNC93B1 (IntAct/BioGRID) [PMID 30833792]; UQCRC1 (BioGRID) [PMID 31536960]; UQCRC2 (BioGRID) [PMID 31536960]; UQCRQ (BioGRID) [PMID 31536960]; URM1 (BioGRID) [PMID 22939629]; USP5 (BioGRID) [PMID 22939629]; VAMP3 (BioGRID) [PMID 35271311]; VAMP7 (IntAct) [PMID 21674799]; VAMP8 (IntAct) [PMID 21674799]; VAPA (IntAct/BioGRID) [PMID 22939629, 26496610]; VCL (BioGRID) [PMID 22939629]; VCP (BioGRID) [PMID 31536960]; VDAC1 (IntAct/BioGRID) [PMID 17174955, 26344197, 31536960]; VDAC2 (BioGRID) [PMID 26344197, 31536960]; VDAC3 (BioGRID) [PMID 26344197, 31536960]; VIRMA (BioGRID) [PMID 29507755]; VPS35 (BioGRID) [PMID 35271311]; VTI1B (IntAct) [PMID 21674799]; XIAP (BioGRID) [PMID 22939629]; XPNPEP1 (BioGRID) [PMID 26344197]; ZBTB18 (IntAct) [PMID 35800763]; ZDHHC5 (IntAct) [PMID 31402609].
ATP6V1A interacts with ZNF585A (BioGRID) [PMID 26496610]; ZNF593 (BioGRID) [PMID 22939629]; ZNF706 (BioGRID) [PMID 22939629]; ZNF782 (BioGRID) [PMID 31536960]; ZRANB1 (BioGRID) [PMID 35944360].
ATP6V1A is in a complex with ATP6AP1 (IntAct) [PMID 14681455, 32001091, 33065002]; ATP6AP2 (IntAct) [PMID 14681455, 32001091, 33065002]; ATP6V0A1 (IntAct) [PMID 14681455, 32001091, 33065002]; ATP6V0A2 (IntAct) [PMID 14681455, 32001091, 33065002]; ATP6V0A4 (IntAct) [PMID 14681455, 32001091, 33065002]; ATP6V0B (IntAct) [PMID 14681455, 32001091, 33065002]; ATP6V0C (IntAct/CORUM) [PMID 14681455, 25002183, 32001091, 33065002]; ATP6V0D1 (CORUM) [PMID 25002183]; ATP6V1B2 (CORUM) [PMID 25002183]; ATP6V1D (IntAct) [PMID 14681455, 32001091, 33065002]; ATP6V1F (IntAct) [PMID 14681455, 32001091, 33065002]; ATP6V1H (IntAct) [PMID 14681455, 32001091, 33065002]; AXIN1 (CORUM) [PMID 25002183]; LAMTOR1 (CORUM) [PMID 25002183]; LAMTOR2 (CORUM) [PMID 25002183]; LAMTOR3 (CORUM) [PMID 25002183]; LAMTOR4 (CORUM) [PMID 25002183]; LAMTOR5 (CORUM) [PMID 25002183]; PRKAA1 (CORUM) [PMID 25002183]; PRKAB1 (CORUM) [PMID 25002183]; PRKAG1 (CORUM) [PMID 25002183]; RNASEK (IntAct) [PMID 14681455, 32001091, 33065002]; STK11 (CORUM) [PMID 25002183]; TCIRG1 (IntAct) [PMID 14681455, 32001091, 33065002].